Disease: Blood Sedimentation
Species: Homo sapiens
Database: DisGeNET, all sources
UMLS: C0005833
Class: Laboratory Procedure

Score 0.1 to 0.3 (7):
CR1, CR1L, HBE1, HBG2, TMEM50A, MACO1, RSRP1
